Gene set: PMC2705999 F3
Species: Homo sapiens
Database: Enrichr library PFOCR Pathways 2023
Study: PMC2705999
Set type: genes read from a pathway figure of a published paper
Resource: https://pfocr.wikipathways.org/

Genes (15):
AKR1C1, AKR1C18, AKR1C21, AKR1C3, CYP11A1, CYP17A1, CYP7B1, HSD3B1, HSD3B2, HSD3B3, HSD3B6, STS, UGT2B1, UGT2B15, UGT2B17
